Gene set: Regulation of Homotypic Cell-Cell Adhesion (GO:0034110)
Species: Homo sapiens
Database: Enrichr library GO Biological Process 2026
Set type: genes annotated to a Gene Ontology biological process
Resource: http://www.geneontology.org/

Genes (15):
ADGRG1 ANK3 CCL5 CELA2A CELA2B CTNNB1 JAK1 LYN PLAUR PLPP3 PRKCA PRKCQ SYK TNFSF11 ZNF703
